# DCBLD2

Organism: Homo sapiens
Source: miEAA, miRTarBase mature

microRNAs (64):
hsa-let-7e-5p, hsa-miR-101-3p, hsa-miR-106a-5p, hsa-miR-106b-5p, hsa-miR-1236-5p, hsa-miR-130a-3p, hsa-miR-130b-3p, hsa-miR-139-5p, hsa-miR-144-3p, hsa-miR-17-5p, hsa-miR-181a-5p, hsa-miR-181b-5p, hsa-miR-181c-5p, hsa-miR-181d-5p, hsa-miR-186-5p, hsa-miR-192-5p, hsa-miR-197-3p, hsa-miR-19a-3p, hsa-miR-19b-3p, hsa-miR-200b-3p, hsa-miR-200c-3p, hsa-miR-204-3p, hsa-miR-20a-5p, hsa-miR-20b-5p, hsa-miR-218-5p,
hsa-miR-26b-5p, hsa-miR-301a-3p, hsa-miR-301b-3p, hsa-miR-3125, hsa-miR-3192-5p, hsa-miR-33a-5p, hsa-miR-3666, hsa-miR-3916, hsa-miR-4262, hsa-miR-429, hsa-miR-4295, hsa-miR-4314, hsa-miR-433-3p, hsa-miR-451a, hsa-miR-454-3p, hsa-miR-4646-5p, hsa-miR-4662a-3p, hsa-miR-4668-3p, hsa-miR-4765, hsa-miR-494-3p, hsa-miR-518a-5p, hsa-miR-5197-3p, hsa-miR-519a-3p, hsa-miR-519b-3p, hsa-miR-519c-3p,
hsa-miR-519d-3p, hsa-miR-520g-3p, hsa-miR-520h, hsa-miR-526b-3p, hsa-miR-527, hsa-miR-5591-3p, hsa-miR-619-5p, hsa-miR-624-5p, hsa-miR-6506-5p, hsa-miR-6507-5p, hsa-miR-653-5p, hsa-miR-660-5p, hsa-miR-6859-5p, hsa-miR-93-5p
